hyp7
Caenorhabditis elegans, WormBase anatomy annotations

Postembryonic large hypodermal syncytium

Identifier: WBbt:0004257
Parent terms: is a hyp7 precursor cell

Genes expressed here (2):
- elt-1 (GATA-type domain-containing protein;Transcription factor elt-1): WBPaper00053295
- pop-1 (Protein pop-1): WBPaper00004579
